stress-induced mitochondrial fusion
Homo sapiens, Gene Ontology annotations

Merging of two or more mitochondria within a cell to form a single compartment, as a result of a disturbance in cellular homeostasis.

Identifier: GO:1990046
Parent terms: is a mitochondrial fusion; is a cellular response to stress
Aspect: biological process
Evidence codes: IDA direct assay; IEA electronic annotation; ISS sequence or structural similarity

Genes annotated directly (2):
- STOML2 (stomatin like 2): involved in, ISS; IEA
- THG1L (tRNA-histidine guanylyltransferase 1 like): involved in, IDA PMID:25008184
